# LIMS1-AS1

Organism: Homo sapiens
Source: Enrichr library lncHUB lncRNA Co-Expression
Set type: genes whose expression correlates most with the named gene across public RNA-seq samples
Resource: https://amp.pharm.mssm.edu/lnchub/

Genes (100):
BIRC6 ARID1B VPS13C BDP1 CHD9 TAS2R3 NUTM2G KMT2C ZNF292 TAS2R4 OGT TAS2R13 SPDYE2 MYSM1 HELB ANKRD44 ZNF81 REL TAS2R30 POU5F2 TMPPE NKTR SPATA31G1 ZNF852 LRRC37A
RBM33 ANKRD36 ANKRD61 INO80D C11orf65 TYW5 PHIP CD160 PHC3 ZNF141 RPAP2 ANKRD36B BAZ2B MACF1 NPIPB5 VPS13B N4BP2L2 SPDYE1 GPR52 ZNF460 SPDYE6 SPDYE2B TET2 LRRC37A2 RC3H1
BPTF TSSK4 RGL4 ATXN3 SREK1 ARL17B SPDYE21 EBLN2 AGO3 ANKAR GPATCH2L LCOR TNRC6B HMBOX1 RSKR TAS2R20 MPHOSPH9 ZMYM6 UBR4 TAS2R50 ETDC NPIPB9 HYCC2 GCNT7 TAS2R46
SPDYE5 TAS2R19 ZNF207 UBN2 ATAD2B TUT4 OCLM USP34 ARL17A SMG1 KANSL1 KMT2A BTBD18 SLC60A2 KMT2D PIKFYVE HELZ CCDC200 ZNF808 SPDYE9 SPDYE16 MGA SHPRH NFAT5 USF3
